Set: PMC7877913-elife-59629-supp1.xlsx-CG SSI2SD rNSM 0 125-TOR List 16 Out Of 210 RORC
Species: Homo sapiens
Database: Enrichr library Rummagene transcription factors
Study: PMC7877913
Set type: gene sets mined from supplementary tables of open-access papers
Resource: https://rummagene.com/

Genes (17):
- BCOR (BCL6 corepressor)
- MCM7 (minichromosome maintenance complex component 7)
- ATF7IP (activating transcription factor 7 interacting protein)
- CSNK2A3 (casein kinase 2 alpha 3)
- SMARCA4 (SWI/SNF related BAF chromatin remodeling complex subunit ATPase 4)
- MCM6 (minichromosome maintenance complex component 6)
- CDC7 (cell division cycle 7)
- AIM2 (absent in melanoma 2)
- MRE11 (MRE11 double strand break repair nuclease)
- ATAD2 (ATPase family AAA domain containing 2)
- TTK (TTK protein kinase)
- HMMR (hyaluronan mediated motility receptor)
- MSH6 (mutS homolog 6)
- RAD50 (RAD50 double strand break repair protein)
- ZNF292 (zinc finger protein 292)
- CSNK2A1 (casein kinase 2 alpha 1)
- MTF2 (metal response element binding transcription factor 2)
